Organism: Homo sapiens
Source: Harmonizome dataset KEA Substrates of Kinases
Set type: kinase
Association: substrate-kinase associations from low-throughput or high-throughput phosphoproteomics data
Measurement: association by data aggregation

Genes (27):
PPP1R14A, CNN3, PPP1R14B, MAPK8IP1, MAGEC1, VIM, LIMK2, IRF4, APP, DPYSL2, TNNI3, LIMK1, RDX, DES, SH3GL2, EEF1A1, SORL1, BACE1, IRS1, GFAP, ADD1, MSN, ARHGAP1, PPP1R12A, MYL12B,
CAPZB, EZR

Gene set: ROCK2
Rho-associated, coiled-coil containing protein kinase 2. The protein encoded by this gene is a serine/threonine kinase that regulates cytokinesis, smooth muscle contraction, the formation of actin stress fibers and focal adhesions, and the activation of the c-fos serum response element. This protein, which is an isozyme of ROCK1 is a target for the small GTPase Rho. [provided by RefSeq, Jul 2008] (NCBI Entrez Gene Database, 9475)
Link: http://www.ncbi.nlm.nih.gov/gene/9475
